Cell type: Cancer cell, Brain, Brain cancer
Species: Homo sapiens
Database: CellMarker 2.0
Cell Ontology: CL:0001064
Papers: Surveying brain tumor heterogeneity by single-cell RNA-sequencing of multi-sector biopsies. National science review 2020 (PMID 34692159)
Tissue: Brain
Condition: Brain cancer

Marker genes (1):
- CNV: experiment (PMID 34692159)
